GO term: procentriole replication complex
Species: Mus musculus
Database: Gene Ontology annotations
Description: A protein complex that acts as a chaperone or scaffold for centriolar proteins during the maturation of the procentriole. Some of its members may become integrated into the growing centriole. Examples are the CPAP(CENPJ)-STIL complex, CEP192-PLK4 complex or CEP152-PLK4 complex in vertebrates.
Identifier: GO:0120099
Parent terms: is a protein-containing complex; part of cytoplasm
Aspect: cellular component
Evidence codes: IEA electronic annotation; ISO sequence orthology

Genes annotated directly (1):
- Stil (Scl/Tal1 interrupting locus): part of, ISO

Genes annotated directly: part of, IEA; ISO (5):
Cep152 Cep192 Cpap Plk4 Sass6
